Organism: Homo sapiens
Source: Rat Genome Database disease ontology annotations
Evidence codes: IAGP association of genotype and phenotype

Genes annotated directly (1):
- COA8 (cytochrome c oxidase assembly factor 8): IAGP from ClinVar; IAGP from OMIM; IAGP from ClinVar PMID:25175347; 2 more

Disease: mitochondrial complex IV deficiency nuclear type 17
A COX deficiency, benign infantile mitochondrial myopathy that has material basis in homozygous or compound heterozygous mutation in the COA8 gene on chromosome 14q32.33.
Identifier: DOID:0070502
Synonyms: COA8-RELATED CONDITION; MC4DN17
Parent terms: is a autosomal recessive disease; is a COX deficiency, benign infantile mitochondrial myopathy
